# GOBP_NEGATIVE_REGULATION_OF_HYDROGEN_PEROXIDE_METABOLIC_PROCESS

Organism: Mus musculus
Source: MSigDB 2026.2.Mm, GO biological process

negative regulation of hydrogen peroxide metabolic process

Members (6):
Ctns, Fyn, Hdac6, Mpv17l, Mt3, Stat3

Exact source: GO:0010727
